Organism: Homo sapiens
Source: miEAA, GO Annotations indirect mature

microRNAs (1):
hsa-miR-335-5p

microRNA set: regulation of transcription from RNA polymerase II promoter in response to hypoxia (GO:0061418)
